Organism: Homo sapiens
Source: Harmonizome dataset GO Biological Process Annotations 2025
Set type: biological process
Association: gene-biological process associations from curated gene annotations
Measurement: association by literature curation

Genes (15):
- RAB14 (RAB14, member RAS oncogene family)
- RAB20 (RAB20, member RAS oncogene family)
- SRPX (sushi repeat containing protein X-linked)
- PLA2G5 (phospholipase A2 group V)
- VIPAS39 (VPS33B interacting protein, apical-basolateral polarity regulator, spe-39 homolog)
- CLN3 (CLN3 lysosomal/endosomal transmembrane protein, battenin)
- CORO1A (coronin 1A)
- RAB39A (RAB39A, member RAS oncogene family)
- RAB34 (RAB34, member RAS oncogene family)
- SYT7 (synaptotagmin 7)
- ARL8B (ARF like GTPase 8B)
- VPS33B (VPS33B late endosome and lysosome associated)
- PIKFYVE (phosphoinositide kinase, FYVE-type zinc finger containing)
- RAB7B (RAB7B, member RAS oncogene family)
- RAB7A (RAB7A, member RAS oncogene family)

Set: phagolysosome assembly
The process that results in the fusion of a phagosome, a vesicle formed by phagocytosis, with a lysosome. (Gene Ontology, GO_0001845)
Link: http://amigo.geneontology.org/amigo/term/GO:0001845
